Gene group: 7TM uncharacterized proteins
Species: Homo sapiens
Database: HGNC gene groups
Description: These genes encode proteins that are predicted to encode seven transmembrane regions, but they do not fall into any specific class of G protein-coupled receptor and ligands for the putative 'receptors' have not been identified.
Identifier: HGNC group 310
Parent terms: subgroup of 7TM proteins

Members (13):
GPHRA, GPHRB, GPR107, GPR108, GPR137, GPR137B, GPR137C, GPR143, GPR157, GPR180, TMEM87A, TMEM87B, TPRA1
